# 5-Fluorocytosine

Organism: Homo sapiens
Source: DSigDB
Evidence: PubChem bioassay activity

Targets (3):
- AR (androgen receptor): Potency 1.021 uM
- CASP1 (caspase 1)
- MCL1 (MCL1 apoptosis regulator, BCL2 family member)
